Phenotype: decreased susceptibility to induced arthritis
Species: Mus musculus
Database: Mouse Genome Informatics, Mammalian Phenotype annotations of single-gene genotypes
Description: less likely to be stricken with changes in the synovial membranes and thickening of articular structures, widespread degeneration of the collagen fibers in connective tissues, and by atrophy and rarefaction of bony structures that are induced by inflammatory responses caused by chemical or mechanical agents
Identifier: MP:0003436
Synonyms: increased resistance to induced arthritis
Parent terms: is a autoimmune arthritis; is a decreased susceptibility to induced joint inflammation; is a decreased susceptibility to autoimmune disorder

Genes whose perturbation gives this phenotype (62):
- Cd44 (CD44 antigen): Cd44<tm2Kmz>/Cd44<tm2Kmz> PMID:11762953
- Aif1 (allograft inflammatory factor 1): Aif1<tm1Nsib>/Aif1<tm1Nsib> PMID:23929822
- Cd1d1 (CD1d1 antigen): Cd1d1<tm1Crw>/Cd1d1<tm1Crw> PMID:15958069
- Cd69 (CD69 antigen): Cd69<tm1Naka>/Cd69<tm1Naka> PMID:12882836
- Fcgr3 (Fc receptor, IgG, low affinity III): Fcgr3<tm1Jsv>/Fcgr3<tm1Jsv> PMID:12528127
- Ptger4 (prostaglandin E receptor 4 (subtype EP4)): Ptger4<tm1Bhk>/Ptger4<tm1Bhk> PMID:12208866
- Dgkz (diacylglycerol kinase zeta): Dgkz<tm1Gak>/Dgkz<tm1Gak> PMID:31801815
- Syvn1 (synovial apoptosis inhibitor 1, synoviolin): Syvn1<tm1Tn>/Syvn1<+> PMID:12975321
- Dusp2 (dual specificity phosphatase 2): Dusp2<tm1Cmac>/Dusp2<tm1Cmac> PMID:16474395
- Acan (aggrecan): Acan<tm2Afos>/Acan<tm2Afos> PMID:17510707
- Ndst2 (N-deacetylase/N-sulfotransferase (heparan glucosaminyl) 2): Ndst2<tm1Rls>/Ndst2<tm1Rls> PMID:19109198
- Alox5ap (arachidonate 5-lipoxygenase activating protein): Alox5ap<tm1Jdm>/Alox5ap<tm1Jdm> PMID:9091585; Alox5ap<tm1Jdm>/Alox5ap<+> PMID:9091585
- Tnf (tumor necrosis factor): Lta/Tnf<tm1Eug>/Lta/Tnf<tm1Eug> PMID:9834074
- Ltb4r1 (leukotriene B4 receptor 1): Ltb4r1<tm1Bodd>/Ltb4r1<tm1Bodd> PMID:16670336; Ltb4r1<tm1Bodd>/Ltb4r1<tm1Bodd> PMID:20656922
- Nfkbib (nuclear factor of kappa light polypeptide gene enhancer in B cells inhibitor, beta): Nfkbib<tm1Bal>/Nfkbib<tm1Bal> PMID:20740013
- Tyrobp (TYRO protein tyrosine kinase binding protein): Tyrobp<tm1Lll>/Tyrobp<tm1Lll> PMID:20212065
- Tyk2 (tyrosine kinase 2): Tyk2<E775K>/Tyk2<E775K> PMID:11313413
- Adamts5 (ADAM metallopeptidase with thrombospondin type 1 motif 5): Adamts5<tm1.1Eam>/Adamts5<tm1.1Eam> PMID:15800624; Adamts5<tm1.1Eam>/Adamts5<+> PMID:15800624; Adamts5<tm2.2Lex>/Adamts5<tm2.2Lex> PMID:20036347
- Panx3 (pannexin 3): Panx3<tm1d(KOMP)Wtsi>/Panx3<tm1d(KOMP)Wtsi> PMID:26138248
- Tnfsf15 (tumor necrosis factor (ligand) superfamily, member 15): Tnfsf15<tm1Hluo>/Tnfsf15<tm1Hluo> PMID:24140642
- Bmx (BMX non-receptor tyrosine kinase): Bmx<tm1Ali>/Bmx<tm1Ali> PMID:21471444
- Mmd (monocyte to macrophage differentiation-associated): Mmd<tm1Beij>/Mmd<tm1Beij> PMID:33421113
- Rasgrp4 (RAS guanyl releasing protein 4): Rasgrp4<tm1(cre)Rls>/Rasgrp4<tm1(cre)Rls> PMID:22511759
- Il1r1 (interleukin 1 receptor, type I): Il1r1<tm1Roml>/Il1r1<tm1Roml> PMID:12133972
- Zfp36 (zinc finger protein 36): Zfp36<tm2.1Pjb>/Zfp36<tm2.1Pjb> PMID:26831084
- Ksr1 (kinase suppressor of ras 1): Ksr1<tm1Shaw>/Ksr1<tm1Shaw> PMID:17056543
- Myd88 (myeloid differentiation primary response gene 88): Myd88<tm1Aki>/Myd88<tm1Aki> PMID:19218085
- Plau (plasminogen activator, urokinase): Plau<tm1Mlg>/Plau<tm1Mlg> PMID:11891190
- Tarm1 (T cell-interacting, activating receptor on myeloid cells 1): Tarm1<tm1Yiw>/Tarm1<tm1Yiw> PMID:33397982
- F2 (coagulation factor II): F2<tm2Jld>/F2<+> PMID:21436072
- Pla1a (phospholipase A1 member A): Pla1a<em1Appsc>/Pla1a<em1Appsc> PMID:35955693
- Ptgs1 (prostaglandin-endoperoxide synthase 1): Ptgs1<tm1Unc>/Ptgs1<tm1Unc> PMID:16556900
- Ltb4r2 (leukotriene B4 receptor 2): Ltb4r2<tm1Bodd>/Ltb4r2<tm1Bodd> PMID:20656922
- Pik3cg (phosphatidylinositol-4,5-bisphosphate 3-kinase catalytic subunit gamma): Pik3cg<tm1Pngr>/Pik3cg<tm1Pngr> PMID:18412166
- Irf1 (interferon regulatory factor 1): Irf1<tm1Cwe>/Irf1<tm1Cwe> PMID:9317154
- Fcgr4 (Fc receptor, IgG, low affinity IV): Fcgr4<tm1.1Rav>/Fcgr4<tm1.1Rav> PMID:20974962
- Cfb (complement factor B): Cfb<tm1Pkna>/Cfb<tm1Pkna> PMID:15048732
- Cxcr2 (C-X-C motif chemokine receptor 2): Cxcr2<tm1Mwm>/Cxcr2<tm1Mwm> PMID:19109198
- Adam8 (a disintegrin and metallopeptidase domain 8): Adam8<tm1.1Mdz>/Adam8<tm1.1Mdz> PMID:19737139
- Lta (lymphotoxin A): Lta/Tnf<tm1Eug>/Lta/Tnf<tm1Eug> PMID:9834074
- Fcgr1 (Fc receptor, IgG, high affinity I): Fcgr1<tm1Jsv>/Fcgr1<tm1Jsv> PMID:11911824
- Cdkn1a (cyclin dependent kinase inhibitor 1A): Cdkn1a<tm1Tyj>/Cdkn1a<tm1Tyj> PMID:16651620
- Nod2 (nucleotide-binding oligomerization domain containing 2): Nod2<tm1Flv>/Nod2<tm1Flv> PMID:19218085
- Cfp (complement factor properdin): Cfp<tm1Song>/Cfp<tm1Song> PMID:20941861
- Tnfsf13 (tumor necrosis factor (ligand) superfamily, member 13): Tnfsf13<tm1Pod>/Tnfsf13<tm1Pod> PMID:19016524
- Ptgs2 (prostaglandin-endoperoxide synthase 2): Ptgs2<tm1Unc>/Ptgs2<tm1Unc> PMID:16556900
- Cd276 (CD276 antigen): Cd276<tm1Lpc>/Cd276<tm1Lpc> PMID:26065426
- Zap70 (zeta-chain (TCR) associated protein kinase): Zap70<m1Saka>/Zap70<tm2.1Weis> PMID:19841086
- Mmp9 (matrix metallopeptidase 9): Mmp9<tm1Tvu>/Mmp9<tm1Tvu> PMID:19364840
- Clec5a (C-type lectin domain family 5, member a): Clec5a<tm1Cua>/Clec5a<tm1Cua> PMID:20212065
- Il6 (interleukin 6): Il6<tm1Kopf>/Il6<tm1Kopf> PMID:24012418
- Plcg2 (phospholipase C, gamma 2): Plcg2<tm1Jni>/Plcg2<tm1Jni> PMID:20111715
- F2rl1 (F2R like trypsin receptor 1): F2rl1<tm1Wrf>/F2rl1<tm1Wrf> PMID:12511586
- Tpsb2 (tryptase beta 2): Tpsb2<tm1.1Mfg>/Tpsb2<tm1.1Mfg> PMID:19109198
- Pik3cd (phosphatidylinositol-4,5-bisphosphate 3-kinase catalytic subunit delta): Pik3cd<tm1Tnr>/Pik3cd<tm1Tnr> PMID:18412166
- Gpsm3 (G-protein signalling modulator 3 (AGS3-like, C. elegans)): Gpsm3<Gt(IST12408A1)Tigm>/Gpsm3<Gt(IST12408A1)Tigm> PMID:23280397
- Tlr4 (toll-like receptor 4): Tlr4<tm1Aki>/Tlr4<tm1Aki> PMID:19218085
- Pglyrp2 (peptidoglycan recognition protein 2): Pglyrp2<tm1Rdz>/Pglyrp2<tm1Rdz> PMID:19218085
- Ctss (cathepsin S): Ctss<tm1Eae>/Ctss<tm1Eae> PMID:10072073
- C3 (complement component 3): C3<tm1Pkna>/C3<tm1Pkna> PMID:15048732
- Tcra-J (T cell receptor alpha, joining region): Tcra-J<tm1Tgi>/Tcra-J<tm1Tgi> PMID:15958069
- Kit (Kit proto-oncogene receptor tyrosine kinase): Kit<W>/Kit<W-v> PMID:22101159
